Organism: Homo sapiens
Source: Gene Ontology annotations
Aspect: biological process
Evidence codes: IDA direct assay; IEA electronic annotation; IMP mutant phenotype

Genes annotated directly (4):
- AZU1 (azurocidin 1): involved in, IDA PMID:12465046
- CD9 (CD9 molecule): involved in, IMP PMID:26224160
- TGFB2 (transforming growth factor beta 2): involved in, IDA PMID:18431253
- VCAN (versican): involved in, IDA PMID:18431253

Genes annotated directly: involved in, IEA (4):
- EPHA4 (EPH receptor A4)
- P2RY1 (purinergic receptor P2Y1)
- PTPRB (protein tyrosine phosphatase receptor type B)
- TSPO (translocator protein)

Further genes annotated to more specific terms (24):
LRP8, HEXB, DAB2IP, MMP14, ADAT3, SUN1, PAFAH1B1, P2RY12, CCL3, SRGAP2, SRGAP2C, DAB1, RTN4, MBOAT7, SOCS7, ZMIZ1, CCL2, SUN2, LAMB1, ADAT2, ADGRG1, RELN, DISC1, COL3A1

GO term: glial cell migration
The orderly movement of a glial cell, non-neuronal cells that provide support and nutrition, maintain homeostasis, form myelin, and participate in signal transmission in the nervous system.
Identifier: GO:0008347
Synonyms: glia cell migration
Parent terms: is a cell migration; part of gliogenesis
Child terms with annotated genes: telencephalon glial cell migration (20); astrocyte cell migration (4)
